# negative regulation of heart rate

Organism: Drosophila melanogaster
Source: Gene Ontology annotations
Aspect: biological process
Evidence codes: IDA direct assay

Any process that stops, prevents or reduces the frequency or rate of heart contraction.

Genes annotated directly (3):
- Ms (Myosuppressin): involved in, IDA PMID:11897395; IDA PMID:22613084
- AstC (Allatostatin C): involved in, IDA PMID:11897395
- FMRFa (FMRFamide): involved in, IDA PMID:11897395

Identifier: GO:0010459
Parent terms: is a regulation of heart rate; is a negative regulation of heart contraction
